RCC10RGB
Homo sapiens, Enrichr library DepMap WG CRISPR Screens Broad CellLines 2019

Set type: genes whose CRISPR knockout reduces the fitness of a cancer cell line
Resource: https://depmap.org/

Genes (365):
FDX2 PTGES3 FAM185A TRMT10C RBSN DTX2 SYT11 EXOC2 CWC25 DGKA GOLGA6L6 ACOT12 DSCC1 RDH13 MINDY2 LLPH CCL21 ZBTB39 MACROD1 MYO18A RMND5A PF4 USP19 ERCC1 ACTR3
AMBRA1 ITGAV RPL13A PGPEP1 RBM7 HSP90AB1 STEAP3 CCDC12 POLR1G TSSK4 TIGD1 RAB18 EPS8L3 ATP6V0D1 CLSTN1 MYL7 UQCC3 STT3B DPP7 PACS2 MZF1 TMED10 LSM10 H2AC18 MRPS2
GSN LGALS9B H1-4 FANCI OTUB1 MED27 ANKRD22 ARMC6 EAF1 FAAP24 MTCH2 VPS54 COQ6 PPP2R5B GPHRA CDC42BPG FLOT1 DDN H3C11 NSMCE4A STN1 PSPC1 RASSF4 VCPKMT DPM3
NMNAT1 AMD1 UQCC2 KCNK4 CENPO TGFBRAP1 WHAMM CNTNAP1 WDR59 RHPN1 SUZ12 CDC42EP2 STK40 INPP5E SCN2A POC1A CAMLG KRTAP4-7 B4GALT5 ILK COIL MIB1 LIN54 C19orf25 SLX1A
PLD4 GNPNAT1 ABHD17A GATAD2A ZC3H11A FSAF1 OR6C6 NGDN PRKAR2A COQ5 MPZL1 KIF22 UBE2O VPS45 CFD VMO1 WDR83 DCPS HIF1AN FABP5 NUP188 THTPA AAAS METTL15 YPEL4
SHLD1 EFNA3 ATP5MG C11orf68 PI4KB PAICS SLC25A34 BRD2 NDUFS3 HNRNPF TRIM71 OXA1L PIGH RNF181 INTS12 GPX2 ALG8 MRPS30 COP1 DPY30 TMEM8B OAS3 OR2A1 FAM181A SDHAF1
SPTSSA NEMF NCLN HJV FLII MTRNR2L1 ODAD1 LRRTM1 PRAMEF5 ALG5 PPP1R1A KMT2D MRPL23 COA5 SRM SYNCRIP RAVER2 LTB4R2 NISCH GPI MAPRE1 PGM3 GTF2H2 POLG WRAP53
MTHFD2L PNISR PTAR1 TAF1A GABPB1 TPM4 PODXL MRPS18C PGM5 RANBP3 PTMA ADSS2 CCT6B CD1D HCRTR1 DLST GTF3C3 CENPP SUDS3 ADAM11 METTL23 ARRDC2 RNF26 ABCG1 FAM89B
H2BC21 SOX15 BET1 AP1G2 KCTD10 KIF20A HNRNPCL1 MRPL46 CRX MRPL47 NAA40 AIM2 ZNF528 CFAP144 ACTG1 POLE4 SNAPIN SAMD4B OTX1 CHKA PNRC2 TEPSIN LIMS1 CS ZFP36L1
CDK4 MMACHC SOS1 IPO5 INS ARRB1 SLC33A1 ST13 FBXO28 SLC20A1 HNRNPA0 NUBPL PRKCSH E2F1 EGLN2 HIGD1A MEX3A H2AC7 CTC1 RFK OR4N4 OST4 EPAS1 RTN3 UGT1A3
ARMC5 SHMT2 GATC TDP2 ATP5MC2 SLC2A1 LIN52 NUFIP1 LPAR2 ALDH18A1 ARF1 LIAS PPP4R3A PCED1B DMKN CSH2 TSPYL1 STAMBP DENND2A SYVN1 RPL26L1 NDUFAF7 RPIA HNF1B MICOS13
PRR15L HNRNPA2B1 PIAS4 PARD6B HIPK1 GFPT1 DCST1 SP2 ZBTB24 FANCM WASHC3 PKN2 GNAQ TMEM240 PPTC7 WDR48 VPS52 CCNC ZNF506 RCOR2 DNAJA1 MATK CNIH1 GALE CLK2
CEP152 UGT2A2 NCOA4 RABL2A POLE3 TRIM46 NUDT16L1 SMUG1 ZNF133 BTF3 ASF1B SEC23IP ATG2A TMEM167A PLPP3 EMC6 PROCA1 EFEMP2 LTBP3 UMPS H3-5 MSRB1 CPAMD8 CIP2A AHCYL1
SCYL1 SLC25A28 UBE2Z KIF18B GCSH MDM2 KIF2C PARN CHURC1 RHEB ODR4 EED PTCD1 INO80C ADSS1 USP17L5 RPUSD4 VPS72 PSAT1 TBC1D29P BRMS1 EPSTI1 SPPL2C NUDT22 PAN2
IRF2BPL B4GALT3 HSPA1B XYLT2 SLC4A5 TMEM106B RPP25L TWF1 RBM4 FOXN4 TAF4 KDSR TFAP4 BRAT1 RAC3
